# MP:0010519 atrioventricular block

Organism: Mus musculus
Source: Enrichr library MGI Mammalian Phenotype 2017
Set type: genes associated with a phenotype

Genes (15):
- Nkx2-5 (NK2 homeobox 5)
- Akap10 (A kinase anchor protein 10)
- Erbb2 (erb-b2 receptor tyrosine kinase 2)
- Des (desmin)
- Mir208a (microRNA 208a)
- Sp4 (trans-acting transcription factor 4)
- Tbx5 (T-box 5)
- Scn5a (sodium channel, voltage-gated, type V, alpha)
- Epha3 (Eph receptor A3)
- Cacna1d (calcium channel, voltage-dependent, L type, alpha 1D subunit)
- Senp2 (SUMO/sentrin specific peptidase 2)
- Slc30a5 (solute carrier family 30 (zinc transporter), member 5)
- Kcna1 (potassium voltage-gated channel, shaker-related subfamily, member 1)
- Dmpk (dystrophia myotonica-protein kinase)
- Tbx3 (T-box 3)
